Relations of Homo sapiens TMEM138 in curated interaction databases, through Pathway Commons

TMEM138 interacts with DDX39A (BioGRID) [PMID 32393512]; RAC1 (BioGRID) [PMID 31871319]; RHOB (BioGRID) [PMID 31871319]; TMEM17 (IntAct/BioGRID) [PMID 26638075].